# paraxial mesoderm development

Organism: Xenopus laevis
Source: Gene Ontology annotations
Aspect: biological process
Evidence codes: IMP mutant phenotype

The process whose specific outcome is the progression of the paraxial mesoderm over time, from its formation to the mature structure. The paraxial mesoderm is the mesoderm located bilaterally adjacent to the notochord and neural tube.

Genes annotated directly (3):
- dand5.S (DAN domain family member 5, BMP antagonist S homeolog): acts upstream of or within, IMP PMID:17239842
- gdf3.S (growth differentiation factor 3 S homeolog): acts upstream of or within, IMP PMID:17239842
- nodal1.L (nodal homolog 1 L homeolog): acts upstream of or within, IMP PMID:17239842

Further genes annotated to more specific terms (1):
fgf8.L

Identifier: GO:0048339
Parent terms: is a mesoderm development; is a mesenchyme development
Child terms with annotated genes: paraxial mesoderm morphogenesis (1)
